Organism: Mus musculus
Source: CellMarker 2.0
Tissue: Brain
Condition: Glioma

Marker genes (1):
- Pecam1 (platelet/endothelial cell adhesion molecule 1): experiment (PMID 34131109)

Cell type: Vessel cell, Brain, Glioma
Papers: Prrx1 promotes stemness and angiogenesis via activating TGF-β/smad pathway and upregulating proangiogenic factors in glioma. Cell death & disease 2021 (PMID 34131109)
